Disease: Burkitt lymphoma
Species: Homo sapiens
Database: GenCC gene-disease validity submissions
Identifier: MONDO:0007243

Shown not to apply (1):
- MYC (MYC proto-oncogene, bHLH transcription factor): no known disease relationship (unknown, Labcorp Genetics (formerly Invitae)) PMID:8220424 PMID:25058500
